Organism: Homo sapiens
Source: Harmonizome dataset HPO Gene-Disease Associations
Set type: phenotype
Association: gene-phenotype associations by mapping disease genes to disease phenotypes
Measurement: association by data aggregation

Genes (315):
PEX19, CD59, HSPG2, PEX12, NDUFAF5, MAFB, BSCL2, NDRG1, NDUFB3, VANGL1, BUB1, STAC3, SUCLA2, TTC19, ANO5, VPS13A, POLG, PLOD3, SCN4A, PHKA1, NDUFS1, AR, SLC33A1, CRPPA, SOX10,
NDUFAF4, CTNS, SIL1, DYSF, RAB7A, BAG3, NDUFA1, SIGMAR1, TCAP, POMT2, MFN2, ATXN3, DYNC1H1, NDUFV1, PEX11B, NDE1, PEX10, HSPB3, SGCG, HSPB1, PDE8B, TPM3, TNXB, FAM111B, MT-TF,
MCCC2, FGD4, RBM28, COL6A1, AARS1, VCP, GLE1, ATP7A, CLCN7, PEX26, MYH7, LEMD3, AIFM1, NUBPL, NDUFAF1, ATXN1, ERBB3, ATL1, NDUFA11, AGL, LARGE1, SFXN4, HSPB8, GNAS, LRSAM1,
DES, MT-ND5, CEP126, FBN1, PEX7, VIPAS39, YARS2, PABPN1, PEX14, ADK, MT-ND1, ADSL, FOXRED1, SACS, SLC12A6, SGCD, HNRNPDL, SLC25A4, HYCC1, TPM2, DOK7, SLC16A2, NDUFAF2, TNNT1, BIN1,
CHRND, ATP8A2, MT-TS2, APTX, SLC46A1, PLEC, CCT5, PSMB8, GJB1, NDUFB9, CPLANE1, SCN9A, LAMP2, SGCB, SNX10, SLC52A2, VLDLR, TIA1, SGCA, ATM, POMK, NBN, SMCHD1, PNPT1, KIF1B,
NDUFS3, CHRNA1, ZFYVE26, SBF2, MTAP, GLB1, KIF1C, SH3TC2, SYNE1, FKTN, POMGNT2, FUCA1, MAMLD1, MT-TW, COL6A2, GBE1, MED25, GAN, ABCA1, MT-TH, DUX4, PHGDH, PMP22, RRM2B, SLC39A13,
FBXL4, ZBTB20, LITAF, PIEZO2, MT-CO2, MT-CO1, TRIM32, NDUFS6, MYH14, PNPLA6, TRPV4, SETX, NDUFV2, PEX1, TPI1, ANTXR2, PIP5K1C, TK2, MT-TS1, CHRNG, DCAF8, NALCN, FIG4, SLC52A3, EGR2,
ASAH1, MT-ATP8, TARDBP, COL6A3, KIF1A, DCTN1, RXYLT1, BUB3, SLC25A19, FLVCR1, MT-TL1, PEX3, SPART, RETREG1, PLP1, DNAJB2, PIK3R2, PEX16, PEX13, GFPT1, ALS2, FLNC, PEX5, DNM2, FRG1,
SYNE2, FUS, BUB1B, MTMR2, SPTLC1, C19orf12, TYMP, LMNA, POMT1, CEP57, MGME1, MT-ND6, PTEN, COL2A1, PEX6, MPZ, B3GALNT2, SLC9A6, TMEM43, NDUFAF3, CHMP2B, DMPK, COL4A1, ITGA7, FLNA,
MT-ND4, KDM5C, MECP2, GHR, BMP1, TCIRG1, SOD1, RYR1, WNK1, SPG11, ANG, NAGA, B4GALNT1, NEU1, WRN, PDE11A, PRPS1, NLRP3, IGHMBP2, TTPA, NEFL, COASY, MT-CO3, HEXB, INF2,
WDR81, MYOT, AKT1, C9orf72, SLC7A7, MTRFR, FKRP, HMGA2, AIP, RPS6KA3, SMN1, SUCLG1, MTM1, POMGNT1, NDUFS4, SLC5A7, ERLIN2, B3GNT1, TFG, INSR, SEPTIN9, NDUFS2, PHYH, FUZ, PFN1,
REEP1, MT-TQ, PRKAR1A, TNFSF11, TGFB1, ZC4H2, ATP6V0A2, RAPSN, OGDH, CPT1A, VPS33B, ABHD12, ACADSB, MRE11, YARS1, DNA2, VRK1, PLEKHG5, PFKM, FKBP14, PEX2, TIMM8A, CAPN3, TDP1, PHF6,
DARS2, GNE, GDAP1, PSAT1, ATXN2, PRX, PNKP, GARS1, EXOSC3, AFG3L2, SELENON, VAPB, CA8, FHL1, PUS1

Set: skeletal muscle atrophy
A process, occurring in skeletal muscle, that is characterized by a decrease in protein content, fiber diameter, force production and fatigue resistance in response to different conditions such as starvation, aging and disuse. (Gene Ontology, GO_0014732)
Link: http://compbio.charite.de/hpoweb/showterm?id=HP:0003202
